X-linked intellectual disability, Cantagrel type
Homo sapiens, Orphanet rare diseases and associated genes

A rare X-linked intellectual disability characterized by marked neonatal hypotonia, progressive quadriparesia, severely delayed developmental milestones (walking at 3 years of age), gastroesophageal reflux, stereotypic movements of the hands, esotropia and infantile autism.

Identifier: ORPHA:85277
Parent terms: is a Rare syndromic intellectual disability without multiple congenital anomalies/dysmorphic syndrome

Associated genes (1):
- NEXMIF (neurite extension and migration factor): disease-causing germline mutation(s) (loss of function), PMID:23615299
